Organism: Homo sapiens
Source: Harmonizome dataset HMDB Metabolites of Enzymes
Set type: metabolite
Association: protein-metabolite associations by manual literature curation
Measurement: association by literature curation

Genes (34):
- APOA1 (apolipoprotein A1)
- APOA4 (apolipoprotein A4)
- APOA5 (apolipoprotein A5)
- APOB (apolipoprotein B)
- APOC3 (apolipoprotein C3)
- APOE (apolipoprotein E)
- CD36 (CD36 molecule (CD36 blood group))
- CEL (carboxyl ester lipase)
- CES1 (carboxylesterase 1)
- CETP (cholesteryl ester transfer protein)
- CPT1A (carnitine palmitoyltransferase 1A)
- CPT1B (carnitine palmitoyltransferase 1B)
- CPT2 (carnitine palmitoyltransferase 2)
- DGAT1 (diacylglycerol O-acyltransferase 1)
- DGAT2 (diacylglycerol O-acyltransferase 2)
- LIPA (lipase A, lysosomal acid type)
- LIPC (lipase C, hepatic type)
- LIPE (lipase E, hormone sensitive type)
- LIPF (lipase F, gastric type)
- LIPG (lipase G, endothelial type)
- LPL (lipoprotein lipase)
- MGLL (monoglyceride lipase)
- MOGAT1 (monoacylglycerol O-acyltransferase 1)
- MOGAT2 (monoacylglycerol O-acyltransferase 2)
- MOGAT3 (monoacylglycerol O-acyltransferase 3)
- MTTP (microsomal triglyceride transfer protein)
- P4HB (prolyl 4-hydroxylase subunit beta)
- PLB1 (phospholipase B1)
- PNLIP (pancreatic lipase)
- PNLIPRP1 (pancreatic lipase related protein 1)
- PNLIPRP2 (pancreatic lipase related protein 2 (gene/pseudogene))
- PNPLA3 (patatin like domain 3, 1-acylglycerol-3-phosphate O-acyltransferase)
- PNPLA4 (patatin like domain 4, phospholipase and triacylglycerol lipase)
- SLC27A1 (solute carrier family 27 member 1)

Gene list: TG(18:2(9Z,12Z)/14:0/18:4(6Z,9Z,12Z,15Z))
Link: http://www.hmdb.ca/metabolites/HMDB52405
